# sphinganine-1-phosphate biosynthetic process

Organism: Bos taurus
Source: Gene Ontology annotations
Aspect: biological process
Evidence codes: IEA electronic annotation

The chemical reactions and pathways resulting in the formation of sphinganine-1-phosphate, the phosphorylated derivative of D-erythro-2-amino-1,3-octadecanediol.

Genes annotated directly (1):
- SPHK2 (sphingosine kinase 2): involved in, IEA

Identifier: GO:0006669
Synonyms: dihydrosphingosine-1-phosphate biosynthesis; dihydrosphingosine-1-phosphate biosynthetic process; sphinganine-1-phosphate anabolism; sphinganine-1-phosphate biosynthesis; sphinganine-1-phosphate formation; sphinganine-1-phosphate synthesis
Parent terms: is a sphinganine-1-phosphate metabolic process; is a phospholipid biosynthetic process; is a sphingolipid biosynthetic process
